RPL37A (Homo sapiens): relations recorded in curated interaction databases

RPL37A interacts with AAR2 (BioGRID) [PMID 28515276]; ABT1 (BioGRID) [PMID 33961781]; ACE2 (BioGRID) [PMID 36057605]; ADARB1 (BioGRID) [PMID 33961781]; AGO1 (IntAct) [PMID 17932509]; AGO2 (IntAct) [PMID 17932509]; AGR2 (BioGRID) [PMID 30575818]; AHCYL1 (BioGRID) [PMID 26344197]; AKT3 (IntAct/BioGRID) [PMID 30833792]; ANOS1 (BioGRID) [PMID 33961781]; APP (BioGRID) [PMID 21832049]; ARGLU1 (IntAct) [PMID 30698747]; ASH2L (BioGRID) [PMID 24981860, 33961781]; ATG13 (BioGRID) [PMID 35271311]; BAG1 (BioGRID) [PMID 34428256]; BAP1 (BioGRID) [PMID 35446349]; BIRC3 (BioGRID) [PMID 30948266]; BLK (BioGRID) [PMID 33961781]; BMI1 (IntAct) [PMID 34316702]; BRCA1 (BioGRID) [PMID 26831064]; BRIX1 (IntAct/BioGRID) [PMID 28514442, 33961781]; BTF3 (BioGRID) [PMID 33644029]; BTRC (BioGRID) [PMID 36199071]; BUB3 (IntAct/BioGRID) [PMID 21988832]; BUD13 (IntAct/BioGRID) [PMID 28514442, 33961781].
RPL37A interacts with C7orf50 (BioGRID) [PMID 33961781]; CAND1 (IntAct/BioGRID) [PMID 21145461]; CAPRIN1 (BioGRID) [PMID 35271311]; CAPZB (BioGRID) [PMID 35271311]; CBX6 (BioGRID) [PMID 33961781]; CCDC137 (IntAct/BioGRID) [PMID 28514442, 33961781]; CCNF (BioGRID) [PMID 36114006]; CDK12 (IntAct/BioGRID) [PMID 28514442, 33961781]; CDK18 (IntAct/BioGRID) [PMID 26496610]; CEBPZ (IntAct/BioGRID) [PMID 28514442, 33961781]; CENPN (IntAct/BioGRID) [PMID 28514442, 33961781]; CENPV (BioGRID) [PMID 33961781]; CFTR (IntAct/BioGRID) [PMID 26618866]; CHMP4C (BioGRID) [PMID 31586073]; CNBP (IntAct/BioGRID) [PMID 28514442, 33961781]; COPS5 (IntAct/BioGRID) [PMID 21145461]; CTBP1 (IntAct) [PMID 31041561]; CTCF (BioGRID) [PMID 35271311]; CTPS2 (IntAct/BioGRID) [PMID 21988832]; CUL1 (IntAct/BioGRID) [PMID 21145461]; CUL3 (IntAct/BioGRID) [PMID 21145461]; CXXC1 (BioGRID) [PMID 24981860]; CYLD (BioGRID) [PMID 27591049]; DDRGK1 (BioGRID) [PMID 32807901]; DDX10 (IntAct/BioGRID) [PMID 28514442].
RPL37A interacts with DDX21 (IntAct/BioGRID) [PMID 22939629, 28514442, 33961781]; DDX24 (IntAct/BioGRID) [PMID 28514442, 33961781]; DDX27 (IntAct/BioGRID) [PMID 28514442, 33961781]; DDX31 (IntAct/BioGRID) [PMID 28514442, 33961781]; DDX56 (IntAct/BioGRID) [PMID 28514442, 33961781]; DDX6 (BioGRID) [PMID 35271311]; DEK (BioGRID) [PMID 22939629]; DHX30 (IntAct/BioGRID) [PMID 28514442]; DHX9 (BioGRID) [PMID 22939629]; DKC1 (IntAct/BioGRID) [PMID 28514442]; DNAJC1 (BioGRID) [PMID 33957083]; DNAJC2 (BioGRID) [PMID 33957083]; DRG1 (BioGRID) [PMID 35271311]; EBNA1BP2 (IntAct/BioGRID) [PMID 28514442, 33961781]; EID1 (BioGRID) [PMID 26631746]; EIF2S2 (BioGRID) [PMID 26344197]; EIF3E (IntAct/BioGRID) [PMID 26496610]; EIF3I (BioGRID) [PMID 26344197]; EIF4A3 (BioGRID) [PMID 22939629]; EIF6 (BioGRID) [PMID 22939629, 26344197]; EMC9 (BioGRID) [PMID 35271311]; EN1 (IntAct/BioGRID) [PMID 35140242]; ENY2 (BioGRID) [PMID 35271311]; ESR1 (IntAct/BioGRID) [PMID 21182205, 31527615]; EXOSC4 (IntAct/BioGRID) [PMID 26496610].
RPL37A interacts with EZH2 (BioGRID) [PMID 36517590]; FAM199X (IntAct/BioGRID) [PMID 28514442, 33961781]; FAU (IntAct) [PMID 25901680, 29143818]; FBP1 (BioGRID) [PMID 32041737]; FBXO7 (BioGRID) [PMID 27503909]; FBXW7 (BioGRID) [PMID 33658012]; FGFBP1 (BioGRID) [PMID 33961781]; FTSJ3 (IntAct/BioGRID) [PMID 28514442, 33961781]; FYTTD1 (IntAct/BioGRID) [PMID 28514442, 33961781]; FZR1 (BioGRID) [PMID 33306668]; GABARAP (IntAct) [PMID 20562859]; GAR1 (IntAct/BioGRID) [PMID 28514442]; GLYR1 (IntAct/BioGRID) [PMID 28514442, 33961781]; GNL2 (IntAct/BioGRID) [PMID 28514442, 33961781]; GNL3 (BioGRID) [PMID 22939629]; GPATCH4 (IntAct/BioGRID) [PMID 28514442]; GRB7 (IntAct/BioGRID) [PMID 31980649]; GRWD1 (BioGRID) [PMID 29991511]; GTPBP4 (IntAct/BioGRID) [PMID 28514442]; H1-1 (BioGRID) [PMID 33961781]; H1-2 (BioGRID) [PMID 33961781]; H1-4 (IntAct/BioGRID) [PMID 28514442, 33961781]; H1-5 (BioGRID) [PMID 33961781]; H1-8 (BioGRID) [PMID 33961781]; H2AC11 (BioGRID) [PMID 33961781].
RPL37A interacts with H2AC13 (BioGRID) [PMID 33961781]; H2AC15 (BioGRID) [PMID 33961781]; H2AC16 (BioGRID) [PMID 33961781]; H2AC17 (BioGRID) [PMID 33961781]; H2AC21 (IntAct/BioGRID) [PMID 28514442]; H2AC7 (BioGRID) [PMID 22939629]; H3C1 (BioGRID) [PMID 26527279]; H3C10 (BioGRID) [PMID 26527279]; H3C11 (BioGRID) [PMID 26527279]; H3C12 (BioGRID) [PMID 26527279]; H3C2 (BioGRID) [PMID 26527279]; H3C3 (BioGRID) [PMID 26527279]; H3C4 (BioGRID) [PMID 26527279]; H3C6 (BioGRID) [PMID 26527279]; H3C7 (BioGRID) [PMID 26527279]; H3C8 (BioGRID) [PMID 26527279]; HLA-B (IntAct) [PMID 17353931]; HNF4A (BIND) [PMID 14988562]; IFNGR2 (IntAct/BioGRID) [PMID 21988832]; IGF2BP1 (BioGRID) [PMID 26344197]; IGF2BP3 (BioGRID) [PMID 26344197, 35031058]; ILF3 (BioGRID) [PMID 22939629, 33961781]; IMP4 (IntAct/BioGRID) [PMID 28514442]; INS (BioGRID) [PMID 32457219]; ITFG1 (BioGRID) [PMID 25437307].
RPL37A interacts with JUN (IntAct) [PMID 25609649]; KANSL1 (BioGRID) [PMID 24981860]; KANSL2 (BioGRID) [PMID 24981860]; KANSL3 (BioGRID) [PMID 24981860]; KIF11 (IntAct/BioGRID) [PMID 26496610]; KIF14 (BioGRID) [PMID 31586073]; KIF20A (BioGRID) [PMID 31586073]; KLF15 (IntAct/BioGRID) [PMID 35140242]; KLF16 (IntAct/BioGRID) [PMID 35140242]; KLF5 (IntAct/BioGRID) [PMID 35140242]; KLF8 (IntAct/BioGRID) [PMID 35140242]; KMT2B (BioGRID) [PMID 24981860]; KMT5A (IntAct/BioGRID) [PMID 24981860]; KNOP1 (IntAct/BioGRID) [PMID 28514442, 33961781]; LARP7 (BioGRID) [PMID 26725010, 29845934]; LIN28A (BioGRID) [PMID 33961781]; LLPH (BioGRID) [PMID 33961781]; LRIF1 (BioGRID/HPRD) [PMID 16169070]; LRRC59 (BioGRID) [PMID 32788342]; LRRK2 (IntAct) [PMID 31046837]; LYAR (IntAct/BioGRID) [PMID 28514442, 33961781]; M6PR (BioGRID) [PMID 22939629]; MACROH2A2 (IntAct/BioGRID) [PMID 28514442]; MAGEA6 (IntAct/BioGRID) [PMID 25416956, 32296183]; MAGEB2 (BioGRID) [PMID 33961781].
RPL37A interacts with MAP3K1 (IntAct) [PMID 14743216]; MAP3K14 (IntAct/BioGRID) [PMID 31980649]; MAP4K3 (BioGRID) [PMID 32640226]; MAPT (IntAct) [PMID 35063084]; MBIP (BioGRID) [PMID 24981860]; MCM2 (BioGRID) [PMID 25963833]; MCRS1 (BioGRID) [PMID 24981860]; MDM2 (IntAct/BioGRID) [PMID 28514442]; MEN1 (BioGRID) [PMID 35850772]; MEPCE (BioGRID) [PMID 29845934]; METAP2 (BioGRID) [PMID 35271311]; MICB (IntAct/BioGRID) [PMID 30833792]; MINK1 (BioGRID) [PMID 32640226]; MPHOSPH10 (IntAct/BioGRID) [PMID 28514442, 33961781]; MRTO4 (BioGRID) [PMID 35271311]; MYB (IntAct/BioGRID) [PMID 35140242]; MYBBP1A (IntAct/BioGRID) [PMID 22939629, 28514442]; MYC (BioGRID) [PMID 35013218]; MYCN (BioGRID) [PMID 35013218]; MYEF2 (IntAct/BioGRID) [PMID 28514442, 33961781]; NAP1L1 (BioGRID) [PMID 22939629]; NCAPH (BioGRID) [PMID 35271311]; NCL (IntAct/BioGRID) [PMID 28514442, 33961781]; NDN (BioGRID) [PMID 32529326]; NEIL1 (BioGRID) [PMID 33961781].
RPL37A interacts with NFIA (BioGRID) [PMID 22939629]; NFX1 (BioGRID) [PMID 31059266]; NHLH1 (IntAct/BioGRID) [PMID 35140242]; NIFK (BioGRID) [PMID 26186194]; NIP7 (IntAct/BioGRID) [PMID 28514442, 33961781]; NKRF (BioGRID) [PMID 33961781]; NKX3-1 (BioGRID) [PMID 18816836]; NLRP7 (BioGRID) [PMID 33838681]; NOC3L (IntAct/BioGRID) [PMID 28514442, 33961781]; NOD2 (IntAct/BioGRID) [PMID 30833792]; NOP2 (IntAct/BioGRID) [PMID 28514442, 33961781]; NOP53 (IntAct/BioGRID) [PMID 28514442, 33961781]; NOP56 (IntAct/BioGRID) [PMID 22939629, 28514442]; NOP58 (BioGRID) [PMID 22939629]; NPM1 (IntAct/BioGRID) [PMID 26186194, 26496610, 28514442, 33961781]; NPM3 (BioGRID) [PMID 33961781]; NR2C2 (BioGRID) [PMID 30463901]; NSA2 (IntAct/BioGRID) [PMID 28514442, 33961781]; NSD2 (IntAct/BioGRID) [PMID 28514442, 33961781]; OPTN (IntAct) [PMID 20195357]; PA2G4 (IntAct) [PMID 33479117]; PABPC1 (BioGRID) [PMID 26344197]; PAK1IP1 (IntAct/BioGRID) [PMID 28514442, 33961781]; PAK4 (IntAct) [PMID 29100370]; PAN2 (BioGRID) [PMID 23398456].
RPL37A interacts with PDZD8 (BioGRID) [PMID 35271311]; PECAM1 (IntAct) [PMID 32814053]; PHB1 (BioGRID) [PMID 27025967]; PINX1 (IntAct) [PMID 17353931]; PLEKHA4 (BioGRID) [PMID 31091453]; PNMA8A (BioGRID) [PMID 33961781]; POU2F1 (BioGRID) [PMID 27465491]; PPAN (IntAct/BioGRID) [PMID 28514442, 33961781]; PPP1CC (BioGRID) [PMID 30344098]; PRC1 (BioGRID) [PMID 31586073]; PRDM15 (BioGRID) [PMID 33961781]; PRKAB2 (IntAct) [PMID 24625528]; PRKACA (IntAct) [PMID 32814053]; PRKCD (IntAct/BioGRID) [PMID 26496610]; PRKN (BioGRID) [PMID 32929329, 35256949]; PRKRA (BioGRID) [PMID 33961781]; PRMT1 (BioGRID) [PMID 16879614]; PRPF40A (BioGRID) [PMID 22939629]; PRPF8 (BioGRID) [PMID 22939629]; PSTPIP1 (IntAct/BioGRID) [PMID 17353931]; PTPN6 (IntAct/BioGRID) [PMID 27432908, 31980649]; PUM3 (IntAct/BioGRID) [PMID 28514442, 33961781]; PURG (BioGRID) [PMID 33961781]; RAB5A (IntAct/BioGRID) [PMID 31980649]; RACK1 (IntAct/BioGRID) [PMID 22939629, 25901680, 29143818, 35271311].
RPL37A interacts with RARA (BioGRID) [PMID 26186194, 26496610, 28514442, 33961781]; RB1CC1 (BioGRID) [PMID 34226595]; RBBP5 (IntAct/BioGRID) [PMID 24981860, 28514442, 33961781]; RBM25 (BioGRID) [PMID 22939629]; RBM28 (IntAct/BioGRID) [PMID 28514442, 33961781]; RBM34 (IntAct/BioGRID) [PMID 28514442, 33961781]; RBM39 (BioGRID) [PMID 28302793]; RBM42 (BioGRID) [PMID 35271311]; RBM8A (BioGRID) [PMID 35271311]; RC3H1 (BioGRID) [PMID 30209976]; RC3H2 (BioGRID) [PMID 30209976]; RCHY1 (BioGRID) [PMID 34091597]; RECQL4 (BioGRID) [PMID 29229926]; RERE (BioGRID) [PMID 24981860]; REST (BioGRID) [PMID 27976729]; REXO4 (IntAct/BioGRID) [PMID 28514442, 33961781]; RHOF (BioGRID) [PMID 31871319]; RIF1 (IntAct) [PMID 16169070]; RNF113A (BioGRID) [PMID 35819319]; RNGTT (BioGRID) [PMID 27432908]; RPF1 (IntAct/BioGRID) [PMID 28514442, 33961781]; RPF2 (IntAct/BioGRID) [PMID 28514442, 33961781]; RPL10 (BioGRID) [PMID 26344197]; RPL10A (IntAct/BioGRID) [PMID 22939629, 25901680, 26344197, 28514442, 29143818, 33961781]; RPL10L (IntAct/BioGRID) [PMID 22939629, 25901680, 29143818, 33479117].
RPL37A interacts with RPL11 (IntAct/BioGRID) [PMID 22939629, 25901680, 26344197, 29143818, 33479117, 33961781 and 1 more]; RPL12 (BioGRID) [PMID 22939629, 26344197]; RPL13 (IntAct/BioGRID) [PMID 22939629, 25901680, 26344197, 28514442, 29143818, 33479117 and 1 more]; RPL13A (IntAct/BioGRID) [PMID 25901680, 26344197, 29143818, 33479117, 33961781]; RPL14 (IntAct/BioGRID) [PMID 22939629, 25901680, 26344197, 29143818, 33479117, 33961781]; RPL15 (IntAct/BioGRID) [PMID 22939629, 25901680, 26344197, 28514442, 29143818, 33479117 and 1 more]; RPL17 (IntAct/BioGRID) [PMID 22939629, 25901680, 29143818, 33479117]; RPL18 (IntAct/BioGRID) [PMID 22939629, 25901680, 26344197, 28514442, 29143818, 33479117 and 1 more]; RPL18A (IntAct/BioGRID) [PMID 22939629, 25901680, 26344197, 28514442, 29143818, 33479117]; RPL19 (IntAct/BioGRID) [PMID 22939629, 25901680, 26344197, 29143818, 33479117]; RPL21 (IntAct/BioGRID) [PMID 22939629, 25901680, 26344197, 29143818, 33479117]; RPL22 (IntAct/BioGRID) [PMID 22939629, 25901680, 26344197, 29143818, 33479117]; RPL23 (IntAct/BioGRID) [PMID 22939629, 25901680, 26344197, 29143818]; RPL23A (IntAct/BioGRID) [PMID 22939629, 25901680, 26344197, 28514442, 29143818, 33479117 and 1 more]; RPL24 (IntAct/BioGRID) [PMID 22939629, 25901680, 26344197, 29143818, 33479117]; RPL26 (IntAct/BioGRID) [PMID 25901680, 26344197, 28514442, 29143818, 33479117]; RPL26L1 (IntAct/BioGRID) [PMID 28514442, 33961781]; RPL27 (IntAct/BioGRID) [PMID 25901680, 26344197, 28514442, 29143818, 33479117]; RPL27A (IntAct/BioGRID) [PMID 22939629, 25901680, 26344197, 29143818, 33479117]; RPL28 (IntAct/BioGRID) [PMID 25901680, 29143818, 33479117, 33961781]; RPL29 (IntAct/BioGRID) [PMID 25901680, 28514442, 29143818, 33479117]; RPL3 (IntAct/BioGRID) [PMID 25901680, 26344197, 28514442, 29143818, 33479117, 33961781]; RPL30 (IntAct/BioGRID) [PMID 22939629, 25901680, 26344197, 28514442, 29143818, 33479117 and 1 more]; RPL31 (IntAct/BioGRID) [PMID 22939629, 25901680, 26344197, 29143818]; RPL32 (IntAct/BioGRID) [PMID 25901680, 26344197, 28514442, 29143818, 33479117, 33961781].
RPL37A interacts with RPL34 (IntAct/BioGRID) [PMID 25901680, 26344197, 29143818, 33479117]; RPL35 (IntAct/BioGRID) [PMID 25901680, 26344197, 29143818, 33479117]; RPL35A (IntAct) [PMID 25901680, 29143818, 33479117]; RPL36 (IntAct/BioGRID) [PMID 24981860, 25901680, 26344197, 28514442, 29143818, 33479117 and 1 more]; RPL36A (IntAct) [PMID 25901680, 29143818, 33479117]; RPL36AL (IntAct/BioGRID) [PMID 28514442, 33961781]; RPL37 (IntAct/BioGRID) [PMID 25901680, 26344197, 29143818, 33479117]; RPL38 (IntAct/BioGRID) [PMID 25901680, 26344197, 29143818, 33479117]; RPL39 (IntAct/BioGRID) [PMID 25901680, 26344197, 29143818, 33479117]; RPL3L (BioGRID) [PMID 26344197]; RPL4 (IntAct/BioGRID) [PMID 22939629, 25901680, 26344197, 28514442, 29143818, 33479117 and 2 more]; RPL41 (IntAct) [PMID 25901680, 29143818]; RPL5 (IntAct/BioGRID) [PMID 22939629, 25901680, 26344197, 28514442, 29143818, 33479117 and 2 more]; RPL6 (IntAct/BioGRID) [PMID 22939629, 25901680, 26344197, 28514442, 29143818, 33479117 and 1 more]; RPL7 (IntAct/BioGRID) [PMID 22939629, 25901680, 26344197, 29143818, 33479117]; RPL7A (IntAct/BioGRID) [PMID 22939629, 25901680, 26344197, 28514442, 29143818, 33479117 and 1 more]; RPL7L1 (IntAct/BioGRID) [PMID 28514442, 33961781]; RPL8 (IntAct/BioGRID) [PMID 25901680, 26186194, 26344197, 28514442, 29143818, 33479117]; RPL9 (IntAct/BioGRID) [PMID 22939629, 25901680, 26344197, 29143818, 33479117]; RPL9P7 (IntAct/BioGRID) [PMID 22939629, 25901680, 26344197, 29143818, 33479117]; RPL9P8 (IntAct/BioGRID) [PMID 22939629, 25901680, 26344197, 29143818, 33479117]; RPLP0 (IntAct/BioGRID) [PMID 26344197, 28514442, 33961781]; RPLP0P6 (BioGRID) [PMID 22939629]; RPLP1 (IntAct/BioGRID) [PMID 26344197, 27184079]; RPLP2 (IntAct/BioGRID) [PMID 26344197, 28514442, 33961781].
RPL37A interacts with RPS10 (IntAct/BioGRID) [PMID 25901680, 26344197, 29143818]; RPS10P5 (BioGRID) [PMID 22939629]; RPS11 (IntAct/BioGRID) [PMID 22939629, 25901680, 26344197, 29143818]; RPS12 (IntAct/BioGRID) [PMID 22939629, 26344197, 29143818]; RPS13 (IntAct/BioGRID) [PMID 22939629, 25901680, 26344197, 29143818]; RPS14 (IntAct/BioGRID) [PMID 22939629, 25901680, 26344197, 29143818, 33961781]; RPS15 (IntAct/BioGRID) [PMID 25901680, 26344197, 29143818]; RPS15A (IntAct/BioGRID) [PMID 22939629, 25901680, 26344197, 29143818]; RPS16 (IntAct/BioGRID) [PMID 22939629, 25901680, 26344197, 29143818, 35271311]; RPS17 (IntAct/BioGRID) [PMID 22939629, 25901680, 29143818]; RPS18 (IntAct/BioGRID) [PMID 25901680, 26344197, 29143818]; RPS19 (IntAct/BioGRID) [PMID 22939629, 25901680, 26344197, 29143818]; RPS2 (IntAct/BioGRID) [PMID 22939629, 25901680, 26344197, 29143818]; RPS20 (IntAct/BioGRID) [PMID 22939629, 25901680, 26344197, 29143818]; RPS21 (IntAct/BioGRID) [PMID 22939629, 25901680, 29143818]; RPS23 (IntAct/BioGRID) [PMID 22939629, 25901680, 26344197, 29143818]; RPS24 (IntAct/BioGRID) [PMID 22939629, 25901680, 28514442, 29143818]; RPS25 (IntAct/BioGRID) [PMID 22939629, 25901680, 26344197, 29143818]; RPS26 (IntAct/BioGRID) [PMID 22939629, 25901680, 26344197, 29143818]; RPS27 (IntAct) [PMID 25901680, 29143818]; RPS27A (IntAct/BioGRID) [PMID 22939629, 25901680, 29143818]; RPS27L (BioGRID) [PMID 22939629]; RPS28 (IntAct/BioGRID) [PMID 22939629, 25901680, 29143818]; RPS29 (IntAct) [PMID 25901680, 29143818]; RPS3 (IntAct/BioGRID) [PMID 22939629, 25901680, 26344197, 29143818].
RPL37A interacts with RPS3A (IntAct/BioGRID) [PMID 22939629, 25901680, 26344197, 28514442, 29143818, 33961781]; RPS4X (IntAct/BioGRID) [PMID 22939629, 25901680, 26344197, 29143818]; RPS5 (IntAct/BioGRID) [PMID 22939629, 25901680, 26344197, 29143818]; RPS6 (IntAct/BioGRID) [PMID 22939629, 25901680, 26344197, 29143818, 29568061, 33961781]; RPS7 (IntAct/BioGRID) [PMID 22939629, 25901680, 26344197, 29143818]; RPS8 (IntAct/BioGRID) [PMID 22939629, 25901680, 26344197, 28514442, 29143818, 33961781]; RPS9 (IntAct/BioGRID) [PMID 25901680, 26344197, 29143818, 33961781]; RPSA (IntAct/BioGRID) [PMID 22939629, 25901680, 26344197, 29143818]; RRP1B (IntAct) [PMID 20926688]; RRP8 (IntAct/BioGRID) [PMID 28514442, 33961781]; RRS1 (IntAct/BioGRID) [PMID 26344197, 28514442, 33961781]; RSL24D1 (IntAct/BioGRID) [PMID 28514442]; SART1 (BioGRID) [PMID 33961781]; SART3 (IntAct/BioGRID) [PMID 28514442, 33961781]; SERBP1 (BioGRID) [PMID 26344197]; SERPINH1 (IntAct) [PMID 32814053]; SETD1A (BioGRID) [PMID 24981860]; SETD4 (IntAct/BioGRID) [PMID 24981860]; SIRT6 (BioGRID) [PMID 34244565]; SLC25A5 (BioGRID) [PMID 22939629]; SMC3 (IntAct/BioGRID) [PMID 26496610]; SNRNP70 (BioGRID) [PMID 29802200]; SNU13 (BioGRID) [PMID 22939629]; SPRTN (BioGRID) [PMID 33567341]; SQSTM1 (BioGRID) [PMID 33545068].
RPL37A interacts with SREK1 (IntAct/BioGRID) [PMID 28514442]; SRP19 (BioGRID) [PMID 35271311]; SRP68 (BioGRID) [PMID 35271311]; SRP72 (BioGRID) [PMID 35271311]; SRP9 (BioGRID) [PMID 35271311]; SRPK3 (BioGRID) [PMID 33961781]; SRSF5 (BioGRID) [PMID 33961781]; SRSF6 (BioGRID) [PMID 33961781]; STAU1 (IntAct/BioGRID) [PMID 28514442, 33961781]; STAU2 (IntAct/BioGRID) [PMID 28514442]; SURF6 (IntAct/BioGRID) [PMID 28514442, 33961781]; TAF1 (BIND) [PMID 12808131]; TAF1A (IntAct/BioGRID) [PMID 28514442, 33961781]; TAF1C (IntAct/BioGRID) [PMID 28514442, 33961781]; TAGLN (IntAct) [PMID 32774160]; TENT4B (IntAct/BioGRID) [PMID 28514442, 33961781]; TGFBR2 (IntAct) [PMID 32814053]; TIPARP (BioGRID) [PMID 35439318]; TP53 (BioGRID) [PMID 23443559]; TPR (BioGRID) [PMID 22939629]; TRIM25 (BioGRID) [PMID 29117863]; TRIM31 (BioGRID) [PMID 34650049]; TRIM67 (BioGRID) [PMID 36215168]; TTF1 (IntAct/BioGRID) [PMID 28514442]; TUBA8 (IntAct/BioGRID) [PMID 28514442, 33961781].
RPL37A interacts with TUBGCP3 (BioGRID) [PMID 23443559]; TUFM (BioGRID) [PMID 22939629]; U2AF1 (BioGRID) [PMID 22939629]; U2AF2 (BioGRID) [PMID 22939629]; UBA52 (IntAct) [PMID 25901680, 29143818, 33479117]; UBE2O (BioGRID) [PMID 36273042]; UBL4A (BioGRID) [PMID 23246001]; UFL1 (BioGRID) [PMID 32807901]; USP15 (BioGRID) [PMID 33378683]; UTP23 (IntAct/BioGRID) [PMID 28514442, 33961781]; UTP3 (IntAct/BioGRID) [PMID 28514442]; VHL (IntAct) [PMID 17353931]; VRK1 (BioGRID) [PMID 28927264]; WDR46 (BioGRID) [PMID 28514442]; WDR5 (IntAct/BioGRID) [PMID 24981860, 27705803]; WWP2 (BioGRID) [PMID 31048545]; YEATS2 (BioGRID) [PMID 24981860]; ZC3H10 (IntAct/BioGRID) [PMID 28514442, 33961781]; ZC3H18 (IntAct/BioGRID) [PMID 29298432]; ZC3HAV1 (IntAct/BioGRID) [PMID 28514442, 33961781]; ZDHHC5 (IntAct) [PMID 31402609]; ZFP62 (IntAct/BioGRID) [PMID 28514442, 33961781]; ZNF2 (IntAct/BioGRID) [PMID 28514442, 33961781]; ZNF22 (IntAct/BioGRID) [PMID 28514442, 33961781]; ZNF346 (BioGRID) [PMID 33961781].
RPL37A interacts with ZNF48 (BioGRID) [PMID 33961781]; ZNF512 (IntAct/BioGRID) [PMID 28514442, 33961781]; ZNF770 (BioGRID) [PMID 33961781]; ZRANB1 (BioGRID) [PMID 35944360]; ZZZ3 (BioGRID) [PMID 24981860].
RPL37A is in a complex with ACTA2 (CORUM) [PMID 12777385]; ACTG2 (CORUM) [PMID 12777385]; BRIX1 (CORUM) [PMID 12777385]; DDX21 (CORUM) [PMID 12777385]; DHX9 (CORUM) [PMID 12777385]; DICER1 (CORUM) [PMID 17507929]; EBNA1BP2 (CORUM) [PMID 12777385]; EEF1A1 (CORUM) [PMID 12777385]; EEF2 (CORUM) [PMID 12777385]; EIF6 (CORUM) [PMID 17507929]; FAU (CORUM) [PMID 14681386]; FBL (CORUM) [PMID 12777385]; GNL3 (CORUM) [PMID 12777385]; H1-10 (CORUM) [PMID 12777385]; H1-3 (CORUM) [PMID 12777385]; H2BC14 (CORUM) [PMID 12777385]; HNRNPA1 (CORUM) [PMID 12777385]; HNRNPM (CORUM) [PMID 12777385]; HNRNPU (CORUM) [PMID 12777385]; IGF2BP1 (CORUM) [PMID 12777385]; ILF2 (CORUM) [PMID 12777385]; ILF3 (CORUM) [PMID 12777385]; LUC7L2 (CORUM) [PMID 12777385]; LYAR (CORUM) [PMID 12777385]; MOV10 (CORUM) [PMID 17507929].
RPL37A is in a complex with MYBBP1A (CORUM) [PMID 12777385]; NAP1L1 (CORUM) [PMID 12777385]; NCL (CORUM) [PMID 12777385]; NOLC1 (CORUM) [PMID 12777385]; NOP56 (CORUM) [PMID 12777385]; NOP58 (CORUM) [PMID 12777385]; NPM1 (CORUM) [PMID 12777385]; PWP1 (CORUM) [PMID 12777385]; RBM28 (CORUM) [PMID 12777385]; RNA28S5 (IntAct) [PMID 14681455, 25901680, 26684695, 30075139, 34081545, 36517592]; RNA5-8S5 (IntAct) [PMID 14681455, 25901680, 26684695, 30075139, 34081545, 36517592]; RNA5S17 (IntAct) [PMID 14681455, 25901680, 26684695, 30075139, 34081545, 36517592]; RPL10 (IntAct/CORUM) [PMID 12777385, 14681386, 14681455, 25901680, 26684695, 30075139 and 2 more]; RPL10A (IntAct/CORUM) [PMID 12777385, 14681386, 14681455, 17507929, 25901680, 26684695 and 3 more]; RPL10L (IntAct) [PMID 14681455, 25901680, 30075139]; RPL11 (IntAct/CORUM) [PMID 12777385, 14681386, 14681455, 17507929, 25901680, 26684695 and 3 more]; RPL12 (IntAct/CORUM) [PMID 12777385, 14681386, 14681455, 17507929, 25901680, 26684695 and 3 more]; RPL13 (IntAct/CORUM) [PMID 12777385, 14681386, 14681455, 17507929, 25901680, 26684695 and 3 more]; RPL13A (IntAct/CORUM) [PMID 12777385, 14681386, 14681455, 25901680, 26684695, 30075139 and 2 more]; RPL14 (IntAct/CORUM) [PMID 12777385, 14681386, 14681455, 17507929, 25901680, 26684695 and 3 more]; RPL15 (IntAct/CORUM) [PMID 12777385, 14681386, 14681455, 17507929, 25901680, 26684695 and 3 more]; RPL17 (IntAct/CORUM) [PMID 12777385, 14681386, 14681455, 25901680, 26684695, 30075139 and 2 more]; RPL18 (IntAct/CORUM) [PMID 12777385, 14681386, 14681455, 25901680, 26684695, 30075139 and 2 more]; RPL18A (IntAct/CORUM) [PMID 12777385, 14681386, 14681455, 17507929, 25901680, 26684695 and 3 more]; RPL19 (IntAct/CORUM) [PMID 12777385, 14681386, 14681455, 17507929, 25901680, 26684695 and 3 more].
RPL37A is in a complex with RPL21 (IntAct/CORUM) [PMID 12777385, 14681386, 14681455, 17507929, 25901680, 26684695 and 3 more]; RPL22 (CORUM) [PMID 12777385, 14681386]; RPL23 (IntAct/CORUM) [PMID 12777385, 14681386, 14681455, 25901680, 26684695, 30075139 and 2 more]; RPL23A (IntAct/CORUM) [PMID 12777385, 14681386, 14681455, 25901680, 26684695, 30075139 and 2 more]; RPL24 (IntAct/CORUM) [PMID 12777385, 14681386, 14681455, 25901680, 26684695, 30075139 and 2 more]; RPL26 (CORUM) [PMID 12777385, 14681386]; RPL27 (IntAct/CORUM) [PMID 12777385, 14681386, 14681455, 17507929, 25901680, 26684695 and 3 more]; RPL27A (IntAct/CORUM) [PMID 12777385, 14681386, 14681455, 25901680, 26684695, 30075139 and 2 more]; RPL28 (IntAct/CORUM) [PMID 12777385, 14681386, 14681455, 17507929, 25901680, 26684695 and 3 more]; RPL29 (IntAct/CORUM) [PMID 12777385, 14681386, 14681455, 25901680, 26684695, 30075139 and 2 more]; RPL3 (IntAct/CORUM) [PMID 12777385, 14681386, 14681455, 25901680, 30075139]; RPL30 (IntAct/CORUM) [PMID 12777385, 14681386, 14681455, 17507929, 25901680, 26684695 and 3 more]; RPL31 (IntAct/CORUM) [PMID 12777385, 14681386, 14681455, 25901680, 26684695, 30075139 and 2 more]; RPL32 (IntAct/CORUM) [PMID 12777385, 14681386, 14681455, 17507929, 25901680, 26684695 and 3 more]; RPL34 (IntAct/CORUM) [PMID 14681386, 14681455, 17507929, 25901680, 26684695, 30075139 and 2 more]; RPL35 (IntAct/CORUM) [PMID 12777385, 14681386, 14681455, 25901680, 26684695, 30075139 and 2 more]; RPL35A (IntAct/CORUM) [PMID 12777385, 14681386, 14681455, 17507929, 25901680, 26684695 and 3 more]; RPL36 (IntAct/CORUM) [PMID 12777385, 14681386, 14681455, 17507929, 25901680, 26684695 and 3 more]; RPL36A (IntAct/CORUM) [PMID 12777385, 14681386, 14681455, 25901680, 26684695, 30075139 and 2 more]; RPL37 (IntAct/CORUM) [PMID 14681386, 14681455, 25901680, 26684695, 30075139, 34081545 and 1 more]; RPL38 (IntAct/CORUM) [PMID 14681386, 14681455, 25901680, 26684695, 30075139, 34081545 and 1 more]; RPL39 (IntAct/CORUM) [PMID 12777385, 14681386, 14681455, 25901680, 26684695, 30075139 and 2 more]; RPL39L (IntAct) [PMID 14681455, 25901680, 30075139]; RPL3L (IntAct) [PMID 14681455, 25901680, 26684695, 30075139, 34081545, 36517592]; RPL4 (IntAct/CORUM) [PMID 12777385, 14681386, 14681455, 25901680, 26684695, 30075139 and 2 more].
RPL37A is in a complex with RPL41 (IntAct/CORUM) [PMID 14681386, 14681455, 25901680, 26684695, 30075139, 34081545 and 1 more]; RPL5 (IntAct/CORUM) [PMID 12777385, 14681386, 14681455, 25901680, 26684695, 30075139 and 2 more]; RPL6 (IntAct/CORUM) [PMID 12777385, 14681386, 14681455, 25901680, 26684695, 30075139 and 2 more]; RPL7 (IntAct/CORUM) [PMID 12777385, 14681386, 14681455, 17507929, 25901680, 26684695 and 3 more]; RPL7A (IntAct/CORUM) [PMID 12777385, 14681386, 14681455, 17507929, 25901680, 26684695 and 3 more]; RPL8 (IntAct/CORUM) [PMID 12777385, 14681386, 14681455, 25901680, 26684695, 30075139 and 2 more]; RPL9 (IntAct/CORUM) [PMID 12777385, 14681386, 14681455, 25901680, 26684695, 30075139 and 2 more]; RPL9P7 (IntAct/CORUM) [PMID 12777385, 14681386, 14681455, 25901680, 26684695, 30075139 and 2 more]; RPL9P8 (IntAct/CORUM) [PMID 12777385, 14681386, 14681455, 25901680, 26684695, 30075139 and 2 more]; RPLP0 (IntAct/CORUM) [PMID 12777385, 14681386, 14681455, 25901680, 26684695, 30075139 and 2 more]; RPLP1 (IntAct/CORUM) [PMID 12777385, 14681386, 14681455, 17507929, 25901680, 26684695 and 3 more]; RPLP2 (IntAct/CORUM) [PMID 12777385, 14681386, 14681455, 17507929, 25901680, 26684695 and 3 more]; RPS10 (CORUM) [PMID 14681386]; RPS11 (CORUM) [PMID 12777385, 14681386]; RPS12 (CORUM) [PMID 12777385, 14681386]; RPS13 (CORUM) [PMID 12777385, 14681386]; RPS14 (CORUM) [PMID 12777385, 14681386]; RPS15 (CORUM) [PMID 12777385, 14681386]; RPS15A (CORUM) [PMID 12777385, 14681386]; RPS16 (CORUM) [PMID 12777385, 14681386]; RPS17 (CORUM) [PMID 12777385, 14681386]; RPS18 (CORUM) [PMID 12777385, 14681386]; RPS19 (CORUM) [PMID 14681386]; RPS2 (CORUM) [PMID 12777385, 14681386]; RPS20 (CORUM) [PMID 14681386].
RPL37A is in a complex with RPS21 (CORUM) [PMID 14681386]; RPS23 (CORUM) [PMID 12777385, 14681386]; RPS24 (CORUM) [PMID 12777385, 14681386]; RPS25 (CORUM) [PMID 14681386]; RPS26 (CORUM) [PMID 14681386]; RPS27 (CORUM) [PMID 14681386]; RPS27A (CORUM) [PMID 14681386]; RPS28 (CORUM) [PMID 14681386]; RPS29 (CORUM) [PMID 12777385, 14681386]; RPS3 (CORUM) [PMID 14681386]; RPS3A (CORUM) [PMID 12777385, 14681386]; RPS4X (CORUM) [PMID 14681386]; RPS4Y1 (CORUM) [PMID 14681386]; RPS5 (CORUM) [PMID 14681386]; RPS6 (CORUM) [PMID 12777385, 14681386]; RPS7 (CORUM) [PMID 12777385, 14681386]; RPS8 (CORUM) [PMID 12777385, 14681386]; RPS9 (CORUM) [PMID 12777385, 14681386]; RPSA (CORUM) [PMID 14681386]; RSL1D1 (CORUM) [PMID 12777385]; RSL24D1 (CORUM) [PMID 17507929]; SCYL2 (CORUM) [PMID 12777385]; SLC25A5 (CORUM) [PMID 12777385]; SNU13 (CORUM) [PMID 12777385]; SRP14 (CORUM) [PMID 12777385].
RPL37A is in a complex with SRPK1 (CORUM) [PMID 12777385]; TCOF1 (CORUM) [PMID 12777385]; TOP1 (CORUM) [PMID 12777385]; TUBA1A (CORUM) [PMID 12777385]; TUBB1 (CORUM) [PMID 12777385]; TUFM (CORUM) [PMID 12777385]; U2AF1 (CORUM) [PMID 12777385]; U2AF2 (CORUM) [PMID 12777385]; UBA52 (IntAct/CORUM) [PMID 14681386, 14681455, 25901680, 26684695, 30075139, 34081545 and 1 more]; YBX1 (CORUM) [PMID 12777385].